laminin-3B32 trimer
Canis lupus familiaris, Gene Ontology annotations

A laminin complex composed of alpha3B, beta3 and gamma2 polypeptide chains.

Identifier: GO:0061801
Synonyms: laminin 3B32 complex; laminin-5B complex
Parent terms: is a laminin trimer
Aspect: cellular component
Evidence codes: IEA electronic annotation

Genes annotated directly (3):
- LAMA3 (laminin subunit alpha 3): part of, IEA
- LAMB3 (laminin subunit beta 3): part of, IEA
- LAMC2 (laminin subunit gamma 2): part of, IEA
